GO term: meiosis I
Species: Schizosaccharomyces pombe
Database: Gene Ontology annotations
Description: The first meiotic nuclear division in which homologous chromosomes are paired and segregated from each other, producing two haploid daughter nuclei.
Identifier: GO:0007127
Synonyms: meiosis I nuclear division
Parent terms: is a meiosis I cell cycle process; is a meiotic nuclear division
Child terms with annotated genes: reciprocal meiotic recombination (46); dynein-driven meiotic oscillatory nuclear movement (16); homologous chromosome segregation (56); meiotic sister chromatid arm separation (2)
Aspect: biological process
Evidence codes: IEA electronic annotation; IGI genetic interaction; IMP mutant phenotype

Genes annotated directly (5):
- mph1 (dual-specificity protein kinase Mph1): involved in, IMP PMID:23370392
- nse1 (Smc5-6 complex ubiquitin-protein ligase E3 subunit Nse1): involved in, IMP PMID:15331764
- rad50 (DNA repair protein Rad50): involved in, IEA
- spo5 (meiotic RNA-binding protein 1): involved in, IMP PMID:16896214
- ssm4 (dynactin microtubule-binding subunit, p150-Glued Ssm4): involved in, IGI with sme2 PMID:9167972

Further genes annotated to more specific terms (110):
hhp1, dad4, ask1, dad2, rec8, kms1, dad3, rec15, rad54, mug20, sfr1, hta2, par1, spc25, rec10, dbl2, crs1, dam1, ppa2, duo1, nnf1, dlc2, mcp7, bqt1, rec6,
spc7, rik1, arp10, mde2, mek1, rec7, ctp1, mus81, mcp6, rec11, dhc1, meu32, ark1, psm3, bqt2, moa1, ndc80, rec27, rlp1, atf1, swi5, sgo1, dli1, myo1, plo1,
spc24, rad16, hop1, paa1, fml1, rec25, dad5, mug5, hhp2, nuf2, swi6, dic1, raf1, hta1, meu13, mis12, pli1, sgo2, ccq1, spc19, bqt3, mhf1, sad1, rem1, wpl1,
rad57, pcr1, skp1, mto1, rad55, arp1, top2, taz1, cdc2, mhf2, spc34, mis13, bub1, bqt4, rdh54, mre11, msh3, sos7, dlc1, rad51, rap1, rec12, csi1, dmc1, fbh1,
rad21, ase1, num1, eme1, mal3, rdl1, rec24, jnm1, tel1, dad1
